Organism: Homo sapiens
Source: Orphanet rare diseases and associated genes

Associated genes (2):
- PCCB (propionyl-CoA carboxylase subunit beta): disease-causing germline mutation(s), PMID:22593918
- PCCA (propionyl-CoA carboxylase subunit alpha): disease-causing germline mutation(s), PMID:22593918

Disease: Propionic acidemia
Propionic acidemia (PA) is an organic aciduria caused by the deficient activity of the propionyl Coenzyme A carboxylase and is characterized by life threatening episodes of metabolic decompensation, neurological dysfunction and that may be complicated by cardiomyopathy.
Identifier: ORPHA:35
Parent terms: is a Classic organic aciduria; is a Neurometabolic disease
